Organism: Mus musculus
Source: MSigDB 2026.2.Mm, GO biological process

Members (52):
- Arcn1 (archain 1)
- Stx18 (syntaxin 18)
- Copz1 (coatomer protein complex, subunit zeta 1)
- Cog3 (component of oligomeric golgi complex 3)
- Cemip (cell migration inducing protein, hyaluronan binding)
- Pitpnb (phosphatidylinositol transfer protein, beta)
- Sec22b (SEC22 homolog B, vesicle trafficking protein)
- Arfgap3 (ARF GTPase activating protein 3)
- Bicd2 (BICD cargo adaptor 2)
- Nbas (neuroblastoma amplified sequence)
- Use1 (unconventional SNARE in the ER 1 homolog (S. cerevisiae))
- Copg2 (coatomer protein complex, subunit gamma 2)
- Scyl1 (SCY1-like 1 (S. cerevisiae))
- Arf3 (ARF GTPase 3)
- Ergic3 (ERGIC and golgi 3)
- Rint1 (RAD50 interactor 1)
- Tmed10 (transmembrane p24 trafficking protein 10)
- Htt (huntingtin)
- Arf5 (ARF GTPase 5)
- Lman2 (lectin, mannose-binding 2)
- Uvrag (UV radiation resistance associated gene)
- Arfgap2 (ARF GTPase activating protein 2)
- Copz2 (coatomer protein complex, subunit zeta 2)
- Rab6b (RAB6B, member RAS oncogene family)
- Gbf1 (golgi-specific brefeldin A-resistance factor 1)
- Atp9b (ATPase, class II, type 9B)
- Rab33b (RAB33B, member RAS oncogene family)
- Tmem115 (transmembrane protein 115)
- Bet1l (Bet1 golgi vesicular membrane trafficking protein like)
- Atp9a (ATPase, class II, type 9A)
- Tmf1 (TATA element modulatory factor 1)
- Cope (coatomer protein complex, subunit epsilon)
- Scfd1 (Sec1 family domain containing 1)
- Kdelr2 (KDEL (Lys-Asp-Glu-Leu) endoplasmic reticulum protein retention receptor 2)
- Plpp3 (phospholipid phosphatase 3)
- Arf4 (ARF GTPase 4)
- Stx5a (syntaxin 5A)
- Ergic1 (endoplasmic reticulum-golgi intermediate compartment 1)
- Kdelr1 (KDEL (Lys-Asp-Glu-Leu) endoplasmic reticulum protein retention receptor 1)
- Rab6a (RAB6A, member RAS oncogene family)
- Arf1 (ARF GTPase 1)
- Cog7 (component of oligomeric golgi complex 7)
- Cog4 (component of oligomeric golgi complex 4)
- Kif1c (kinesin family member 1C)
- Kdelr3 (KDEL (Lys-Asp-Glu-Leu) endoplasmic reticulum protein retention receptor 3)
- Ergic2 (ERGIC and golgi 2)
- Copb2 (COPI coat complex subunit beta 2)
- Psmd14 (proteasome (prosome, macropain) 26S subunit, non-ATPase, 14)
- Bnip1 (BCL2/adenovirus E1B interacting protein 1)
- Copa (coatomer protein complex subunit alpha)
- Rer1 (retention in endoplasmic reticulum sorting receptor 1)
- Copg1 (coatomer protein complex, subunit gamma 1)

Gene set: GOBP_RETROGRADE_VESICLE_MEDIATED_TRANSPORT_GOLGI_TO_ENDOPLASMIC_RETICULUM
retrograde vesicle-mediated transport, Golgi to endoplasmic reticulum
Exact source: GO:0006890
